Organism: Homo sapiens
Source: DoRothEA, low-confidence levels D and E
Confidence scale: A (highest, curated) to E (lowest, predicted from motifs or co-expression)

Confidence E, positive mode of regulation (392):
YARS2, RPE, PSMG4, CNEP1R1, TIPIN, MRPS5, ACTL6A, SF3B3, EIF2B1, GTF2E2, TMX2, TSFM, LSM7, DCAF4, NMT1, FASTKD3, PGBD2, DDX55, HSPH1, NDUFAF4, SMG7, PARP1, XPO5, HEATR1, THNSL1,
FERRY3, EXOSC2, RBM48, AP4B1, WDR36, SMC6, RABEPK, TMEM177, MRPL52, MRPL46, SMUG1, WRAP53, TRNT1, OXNAD1, REXO4, PTPN2, NSUN4, AK2, MRPS30, PAFAH2, DHODH, RIOK1, DDX10, MTO1, COA6,
TBL2, NLE1, FIGNL1, ABCE1, ZNF468, SUV39H2, DDX56, SENP8, TUBGCP4, MSTO1, GEMIN6, KRI1, TMA16, TRMT10A, NR2C2AP, RRP1, SSRP1, POGLUT1, BCS1L, TTI1, WDCP, PWWP2A, FANCF, PAICS, TXNL4A,
RUVBL1, ZNF239, FLAD1, DHX34, FKBP4, NOL8, PCGF1, TMEM216, WDR12, PUS1, IL10RB, ZNF132, TMEM101, ZNF761, PTCD2, KNOP1, ZNF2, COA4, ENTR1, YAE1, ZCCHC9, MPI, ZNF28, BMS1, DNASE1L2,
MTREX, FXN, FSAF1, CFAP298, RFC4, ANAPC7, ATG4A, LEO1, MRPL27, TTC27, TXNL4B, TFAP4, ZNF526, PNPO, OSTC, ZC3H8, METTL2B, WDR5B, EXOSC5, TAF1A, TIMM21, MMACHC, SHQ1, NKRF, RPIA,
RXYLT1, RPF2, FASTKD1, SAAL1, AUP1, METTL1, CNOT10, CISD1, TMEM42, PRMT3, TSEN2, NUP42, NOP2, ZFP69B, ZNF473, COPS5, ALG3, CTU1, IMP4, TARBP2, NARS2, TIMELESS, PAK1IP1, ACTR3B, DPH5,
TMEM201, XPOT, RFESD, SNX5, LYAR, CCNA2, NOM1, OMA1, NOC3L, SMYD5, UBQLN4, SFXN4, JRKL, TEFM, WDR4, SLC12A9, TMEM68, POP5, POLR1C, MLEC, MTERF1, SRSF6, FARSA, DDX31, AIRIM,
SPRN, CRLF3, GLRX2, RFT1, UQCC2, PDCD2, METTL13, TRMT5, CDK10, POLR1G, ESF1, ERI1, NUP35, UTP20, IMPDH2, PES1, NOPCHAP1, CETN3, NOL12, GEMIN2, DNAJA3, WDR3, WDR89, PLPBP, UTP6,
PPAT, PYGO2, SPOUT1, GAR1, PREB, RCC1, SRPRB, HSPD1, METTL2A, FBXO45, NMI, BUB3, CCT4, ARMC10, ZNF786, ZNF184, RPP38, ZW10, THADA, PUS7, UTP14A, NME6, PRR3, ZNF202, RBM14,
POLR1H, C9orf40, RPP40, RCCD1, NIFK, EXOSC1, ERLIN1, NVL, ALG8, TMCO6, HSPE1, NFYA, MRPL50, LTV1, DFFA, TWNK, ABITRAM, INTS7, MCM8, EYA3, CLNS1A, PHF14, PDCD11, UBXN8, YIPF1,
ZNF443, POLR3D, POLR1B, RLIG1, SMPD2, PUS7L, TSR1, RSL1D1, PYCR2, TRMT1, SRRM5, DKC1, PSME2, EXOSC3, TRIM27, SLC25A19, FASTKD4, TGDS, DNAAF2, NOP56, NCBP1, ZMYND19, SLC23A3, TSACC, DHX33,
WDR5, SETD6, DPAGT1, POLR2D, POLR2H, HEATR3, CARNMT1, GMPPA, PNPT1, TMEM170A, CSKMT, FAM120A, TLR5, LARS1, CDK20, ZNF525, FAM86C1P, ALG2, MRTO4, PINX1, DESI1, BRIX1, THAP2, SLC25A37, ATIC,
ZNF480, GATC, TIMM8A, PRMT5, ABCB6, PUM3, MTERF3, WDR75, QSOX2, SLC5A6, ZDHHC16, SDHAF3, ZNF816, ZNF195, URB1, NOL11, EARS2, ZNF320, HGH1, GIN1, PDCD2L, GART, MRM1, CAD, SRSF7,
UTP18, AFG2B, ZNF785, BYSL, FDXACB1, PFAS, RRP1B, INTS9, ALG6, INTS8, NAT10, RIOX2, TTC5, NDC1, ITGAE, ZNF879, HDHD5, EEF1E1, TAF5, CEP135, EIF2B3, PTCD3, PUS3, METTL4, THEM4,
NUP88, CCDC137, CLN6, RPUSD4, CHTOP, DPH2, AGPAT5, DCAF17, TRMT13, ZNF354A, SPCS2, SDAD1, TAF12, UTP25, ATG4C, INTS13, NOB1, CCT5, MRPL17, EBPL, BCCIP, ZNF691, DFFB, SURF6, ICE2,
PGBD4, AARS2, TTC4, POP1, FAM216A, TTI2, SIKE1, SMG9, COX10, MITD1, PAM16, ZSCAN22, VMA12, MEN1, ZFP62, TMEM69, DENR

Transcription factor: ZNF485 (zinc finger protein 485)
